Organism: Homo sapiens
Source: miEAA, NPInter mature

microRNAs (52):
- hsa-miR-1197
- hsa-miR-1228-3p
- hsa-miR-1244
- hsa-miR-1248
- hsa-miR-125b-2-3p
- hsa-miR-1299
- hsa-miR-137-3p
- hsa-miR-142-3p
- hsa-miR-149-3p
- hsa-miR-154-3p
- hsa-miR-186-3p
- hsa-miR-190a-5p
- hsa-miR-199a-5p
- hsa-miR-199b-5p
- hsa-miR-203a-3p
- hsa-miR-217-5p
- hsa-miR-26b-3p
- hsa-miR-300
- hsa-miR-302a-3p
- hsa-miR-3139
- hsa-miR-3148
- hsa-miR-3156-5p
- hsa-miR-329-3p
- hsa-miR-330-3p
- hsa-miR-342-3p
- hsa-miR-361-3p
- hsa-miR-362-3p
- hsa-miR-370-3p
- hsa-miR-374c-5p
- hsa-miR-381-3p
- hsa-miR-384
- hsa-miR-410-3p
- hsa-miR-425-5p
- hsa-miR-4330
- hsa-miR-466
- hsa-miR-487a-3p
- hsa-miR-488-3p
- hsa-miR-493-5p
- hsa-miR-500a-3p
- hsa-miR-501-3p
- hsa-miR-522-3p
- hsa-miR-532-3p
- hsa-miR-5590-3p
- hsa-miR-561-3p
- hsa-miR-615-3p
- hsa-miR-655-3p
- hsa-miR-670-5p
- hsa-miR-7-1-3p
- hsa-miR-7-2-3p
- hsa-miR-875-3p
- hsa-miR-877-3p
- hsa-miR-934

microRNA set: BCLAF1
